Gene list: sstr2
Species: Homo sapiens
Database: Harmonizome dataset GeneRIF Biological Term Annotations
Description: somatostatin receptor 2. Somatostatin acts at many sites to inhibit the release of many hormones and other secretory proteins. The biologic effects of somatostatin are probably mediated by a family of G protein-coupled receptors that are expressed in a tissue-specific manner. SSTR2 is a member of the superfamily of receptors having seven transmembrane segments and is expressed in highest levels in cerebrum and kidney. [provided by RefSeq, Jul 2008] (NCBI Entrez Gene Database, 6752)
Set type: biological term
Association: gene-biological term associations from literature-supported statements describing functions of genes
Measurement: association by literature curation

Genes (12):
AIP, CAMK2A, GIPR, GNA14, PLAGL1, SST, SSTR1, SSTR2, SSTR3, SSTR4, SSTR5, STAT3
